# alopecia-mental retardation syndrome 4

Organism: Homo sapiens
Source: Alliance of Genome Resources disease annotations
Evidence codes: IAGP association of genotype and phenotype

An alopecia-mental retardation syndrome that has material basis in homozygous or compound heterozygous mutation in the LSS gene on chromosome 21q22.

Associated genes (1):
- LSS (lanosterol synthase): implicated, IAGP

Identifier: DOID:0080950
Synonyms: alopecia-intellectual disability syndrome 4; APMR4
Parent terms: is a autosomal recessive disease; is a alopecia-mental retardation syndrome
